Organism: Homo sapiens
Source: ChEA3 tissue library, other lower GI
Content: genes co-expressed with the factor in samples of this tissue

Co-expressed genes (300):
H2AC19, MAPK9, PSENEN, IER2, RP5-994D16.11, IER3, PFDN1, LRG1, PRR34, DHRS7B, LIMS4, LYPLA2, ORMDL2, CSTB, GADD45B, CWF19L2, ATP5ME, ANKRD37, HOXB7, ECI1, NOXA1, DMKN, MRPL33, ATP5IF1, EMC3-AS1,
PAK1, TSLIG1, SNX22, PRRG2, SYAP1, MGST2, RRAD, CSF2RA, HMGCL, WDR70, COX17, SEC11C, ATP5F1E, C11orf52, VAMP8, IFI27, SEM1, SYNE4, H4C3, LARP1B, CHMP2A, CCDC174, GARRE1, S100A11, RSRC2,
CMTM7, TMA7, PET100, NDUFA1, DNAJB1, AL928654.7, GNB5, CWC25, NDUFA7, CDK2AP2, NR2C2AP, GPRC5C, PMS2P1, COX20, UQCR10, JPT1, TMCO1, UPF2, EPS8L1, OST4, NAPSB, EIF4E2, EDF1, NDUFC1, NHERF2,
CASTOR1, MTFP1, SLPI, ZRSR2, C1orf35, CIB1, ARFIP2, SNRNP27, NMT1, TUBB4B, C12orf43, MRPL1, AFMID, DYNLRB1, MT2A, DRC10, B3GALT4, ZNF716, SMIM22, FKBP2, SFN, DYNC1I2, DPY30, DDX27, MGST3,
PCBD1, CHLSN, TMEM134, ZDHHC12, AP1M2, GTF2F1, GALE, SELENOS, CUEDC1, COX7A2, AARD, CDK11B, UFC1, NDUFA3, NDUFB4, CRIP2, COX7B, ISG20, NARF, CFDP1, SPA17, SPACA9, SPATA33, ID3, UCP2,
TBCA, MTRNR2L4, RP5-1187M17.10, TSPAN1, HOXB6, MNAT1, GSTP1, SDR42E2, SDF2L1, POLR2I, SVIP, PSMD14, PFDN6, DYDC2, COA3, ZMYND8, NRDE2, SFTA2, C9orf78, NEIL1, UQCRQ, PLAAT4, RBM34, AIRIM, CTD-2651B20.5,
TALDO1, MORN2, EIF2S2, ARHGAP8, HS3ST1, COX6A1, CNKSR1, FAM162A, LA16C-431H6.6, DDT, MRPS17, COX6B1, RABIF, NDUFV2, EBP, PTCD1, MRPS7, SNU13, KIF9, FBXL8, HNRNPM, EIPR1, SLC25A35, CITED4, SERF2,
BICDL2, SYNGR2, CETN2, LSR, PLAAT3, ERLN, MMACHC, MRPS33, PLIN5, DLX5, GJA4, EIF1, ECSCR, SH2D4A, CARS2, MAGIX, TMEM258, RNASEK-C17orf49, YIPF2, OTUB1, TSTD1, SYF2, SMARCA4, ATP5MK, DALRD3,
TMC4, MPHOSPH6, HINT1, RAB13, ATP5MJ, RINL, ADAMTS6, ID2, SH2D3A, EMC3, FXYD3, RPL36AL, ZMAT2, HOXB8, UQCR11, HMOX2, NDUFV3, COX7C, SIGIRR, DNAJC15, NANS, GMNN, EIF5B, C15orf40, PPP1R10,
CAPS, RP11-347C12.3, MIF, GJB1, DYNLRB2, RBM8A, CIRSR, CFAP251, UQCC5, TPPP3, BOLA2B, RPL38, COX19, ATP5MG, BCAT2, SRP14, INO80B, RP11-15G8.1, RAD9A, H2AJ, GTF3C6, NELFA, CCL14, SNRNP35, MTHFS,
VRK3, DNALI1, IQCN, SURF6, RP4-613B23.5, SERTAD1, NDUFS5, ATP6V0B, KLK11, HOATZ, EML2, MESD, ANKRD11, COX4I1, MFSD2A, KIF6, LDHD, ZBTB8B, SAP18, CFAP144, NR1H2, BUD31, BUD23, CYB5D2, CCDC12,
DUSP23, NSRP1, FAM133B, MTCO2P22, VPS28, NUDC, B3GALT1, PIERCE1, BCDIN3D, GIGYF2, CCDC24, SEC61G, RPL27A, ID1, SNRNP25, ERP29, CRIP1, HSCB, MT1M, IGHMBP2, BASP1P1, CIMAP3, OCIAD2, TSLIG3C, BLVRA

Transcription factor: HES1 (hes family bHLH transcription factor 1)
